PMC8575900-41467 2021 26787 MOESM5 ESM.xlsx-LDL DOWN-Gene Symbol
Homo sapiens, Enrichr library Rummagene signatures

Study: PMC8575900
Set type: gene sets mined from supplementary tables of open-access papers
Resource: https://rummagene.com/

Labelled down (511):
ABCC6 ABCD3 ABHD6 ACAT2 ACLY ACRBP ACSL3 ACSS2 ACTR2 ACY3 ADAM8 AGFG1 AGR2 AIMP2 ALG12 ALKBH6 ALPK3 AMOTL2 ANGPTL3 ANKRD10 ANKRD60 ANO4 AOX1 AP1S3 APEH
ARIH1 ARPC5L ART1 ATP13A4 ATP1A3 ATP2A3 ATP6V1G2 ATP9B AZI2 B4GALNT3 BACE1 BAG5 BAK1 BCAT1 BCL7A BCL9L BCR BGN BIRC8 BMP2 BPNT2 BRWD1 C1QA CACHD1 CACNA1I
CACUL1 CALD1 CAPRIN1 CARS1 CASP14 CASP2 CATSPERG CBX5 CCDC149 CCDC54 CCDC57 CCDC85B CCND2 CCZ1 CCZ1B CD2AP CD96 CDC42 CDH4 CEP128 CEP68 CETN2 CFAP61 CHERP CHFR
CHRM3 CHRNA9 CIC CISD3 CLCN5 CLCN6 CLIC6 CMBL CNKSR2 COL26A1 COL2A1 COL6A1 COPS8 CPA6 CREB1 CREB5 CSAD CTF1 CWF19L2 CYB5B CYP39A1 CYP51A1 CYTH2 DAB2IP DAW1
DCBLD2 DDX43 DDX50 DHCR7 DICER1 DIS3 DISC1 DKK3 DLAT DLEC1 DLGAP3 DMTF1 DNAAF9 DNAJC16 DNAJC24 DNAJC5B DND1 DOCK11 DOCK5 DPPA2 DTX3 DUSP4 DZANK1 EBP EDA
EDDM3A EDDM3B EEA1 EGFR EHMT2 EIF4E2 ELL ELOVL6 EMC3 ENOX2 ENSA ENTPD7 EPB41L1 EPG5 EPN3 EPS15L1 ERCC6L2 ERF ERG28 EXOSC1 FADS1 FADS2 FAM168A FAM241B FAM43B
FANCD2 FASN FBXO16 FBXO41 FDFT1 FDPS FGD4 FGF19 FHL2 FILIP1L FKBP3 FLVCR1 FN1 FNIP2 FOLR2 FOLR3 FOSL2 FOXE3 FOXN1 FOXP1 FYRD1 G3BP2 GADD45GIP1 GAS7 GCOM1
GGCX GNAO1 GNE GPATCH4 GRIK2 GSE1 H2AC4 H2AC8 HCRT HDAC8 HERC1 HES1 HES6 HFE HIP1 HK3 HMGA2 HMGCR HMGCS1 HOPX HOXB9 HPCA HSD17B7 ICAM1 IFT54
IKZF1 IL13RA1 IL27RA INKA2 INSIG1 IRAG1 ISG20 JUN JUND KAT2B KCNS2 KDM1B KIAA0930 KIF2A KIF5B KLC1 KLF6 KLF7 KLHL21 KLHL36 KMT2A KSR1 KSR2 LARP4 LDLR
LEO1 LIPE LMO4 LONP2 LONRF2 LPIN1 LRATD1 LRP8 LRRC34 LRRC8A LRRFIP1 LSM14B LSS LY6K MAFF MAP2K3 MAP2K7 MAP3K1 MAP3K7CL MAP4K4 MAP4K5 MAPT MASP1 MATN3 MBTPS2
MCF2L MDM2 MEF2D MELTF MFGE8 MICA MICAL3 MICB MMAA MMAB MOB1A MORN1 MOSMO MPP4 MRPL39 MRPL9 MSH6 MSI2 MSMO1 MT1X MT2A MTHFD1L MTHFR MTMR2 MTRF1
MTRF1L MTX3 MVK MXD1 MYF5 MYH14 MYL4 MYZAP N4BP2L2 NACC1 NALF2 NBN NDUFB8 NEGR1 NEK8 NEMP1 NES NEU1 NFIX NHLRC3 NKAIN2 NKTR NOL3 NOL6 NOX1
NPAS2 NPC1L1 NR0B2 NRP1 NSDHL NUCKS1 NYNRIN OGFOD1 OGN OLFM3 ONECUT2 OPRM1 ORAI2 OTUD7B PALM2AKAP2 PAPOLG PAPPA PAQR9 PARP6 PCBP2 PCDHA2 PCDHGA4 PCDHGB7 PCSK6 PCSK9
PDCD5 PDE4C PDE6D PEAR1 PHF10 PHF20 PHTF1 PICALM PIGH PIKFYVE PKP2 PLEKHH1 PLPP6 PLXNC1 PMEPA1 PNO1 PNOC PNPLA3 POGZ POLR2M POM121 POM121B POM121C PPM1H PPP2R2A
PRNP PROSER1 PRR15 PTCD3 PTGER3 PTPRB PTPRF PTPRK PTPRN2 PUS10 PVALB QRFPR RAB12 RABGEF1 RACK1 RALGAPA1 RALGAPA2 RALGDS RASAL2 RBBP4 RBBP6 RBM22 RBM33 RBPMS RC3H2
RCOR3 RDH11 REPS1 REV3L RFFL RHBDD1 RHOBTB3 RORA RPAIN RPL13 RPL37 RPP25 RSU1 RUFY3 RUNDC1 RUNX1 SASH1 SC5D SCD SEC22C SETD1A SETD6 SFN SFXN4 SHC1
SIX2 SIX4 SKIDA1 SLC20A1 SLC25A42 SLC28A2 SLC29A2 SLC35D4 SLC38A10 SLC44A2 SLC45A4 SLC6A14 SLC7A11 SMAD5 SMIM12 SOX11 SOX4 SPECC1 SPRING1 SQLE SREBF1 SREBF2 SRSF8 STAG1 STARD4
STKLD1 STRN SYNPO TACC1 TAMM41 TAS2R13 TAS2R19 TAS2R20 TAS2R30 TAS2R31 TAS2R33 TAS2R36 TAS2R43 TAS2R45 TAS2R46 TAS2R50 TBC1D20 TBCEL TBL2 TCF12 TCP11L1 TENT5C TESC TEX11 TFCP2L1
TIMM44 TMEM131L TMEM267 TMEM86A TMEM97 TMF1 TNFRSF12A TNFSF13 TNPO2 TNS1 TRAM2 TRIB3 TRIM15 TRIM2 TRIM41 TRIM8 TRPM1 TSHZ2 TSPAN17 TTC22 TTF1 TTLL5 TTN TULP3 TUSC1
TUT4 U2SURP UBE2D3 UBE2F UBQLN4 UBXN2A UCHL1 UQCC1 USH1C USP24 USP49 VCAN VPS41 WDPCP WIPF2 WIPI1 XIAP XPO7 YARS2 YBEY ZBTB2 ZBTB35 ZBTB8A ZDHHC20 ZFP28
ZFYVE16 ZGRF1 ZNF207 ZNF248 ZNF250 ZNF286A ZNF286B ZNF32 ZNF438 ZNF462 ZNF638
